Gene list: MP_ABNORMAL_LUTEINIZING_HORMONE_LEVEL
Species: Mus musculus
Database: MSigDB 2026.2.Mm, Mammalian Phenotype Ontology
Description: aberrant levels in the bloodstream of LH, the hormone that regulates steroid production by the interstitial cells of the testis and the ovary
Exact source: MP:0003969

Members (66):
Adra1b Afp Agpat1 Ar Bmyc Bnc1 Cga Chd7 Chst8 Clock Crtc1 Csnk1g2 Cyp19a1 Dhh Egr1 Esr1 Esr2 Fancf Foxn1 Foxo3 Fshb Fshr Gabbr1 Gabrb1 Gdf9
Ghr Gnrh1 Gnrhr Guf1 Hsd17b1 Hsd17b3 Inhba Insm1 Irs2 Kiss1r Kit Lats1 Lhcgr Lhx3 Mir505 Mkrn3 Mrc1 Nos1 Npc1 Npepps Npffr1 Nr1h3 Nupr1 Otx2 Pcyt1b
Pgr Pitx2 Prl Prl3c1 Prop1 Ptgs2 Sirt1 Sod1 Sox2 Tacr2 Tmco1 Tnfaip3 Trim37 Usp26 Vdr Zglp1
